Organism: Mus musculus
Source: Alliance of Genome Resources disease annotations
Evidence codes: IEA electronic annotation

Associated genes (1):
- Blnk (B cell linker): implicated via orthology, IEA based on BLNK (Hsa)

Disease: agammaglobulinemia 4
An agammaglobulinemia that has material basis in a mutation a homozygous mutation in the BLNK gene on chromosome 10q23.2.
Identifier: DOID:0060027
Synonyms: AGM4; autosomal recessive agammaglobulinemia 4; autosomal recessive agammaglobulinemia due to BLNK defect; B cell linker protein deficiency; BLNK deficiency
Parent terms: is a autosomal recessive disease; is a agammaglobulinemia
